Organism: Mus musculus
Source: miEAA, miRBase Seed family mature

microRNAs (1):
mmu-miR-7040-3p

microRNA set: GCCACCC
